alimentary canal
Drosophila melanogaster, FlyBase phenotype annotations (phenotypic class, or the anatomical structure affected)

The entire anatomical structure through which food and its digestion products are ingested, digested and excreted. At its anterior and posterior ends this includes structures that are not foregut or hindgut.

Identifier: FBbt:00003125
Parent terms: is a multi-tissue structure; part of digestive system
Child terms with annotated genes: gut (472); adult alimentary canal (158); embryonic/larval alimentary canal (193)
Further genes annotated only to more specific terms: 477

Genes whose perturbation gives this phenotype (1):
- apb (apterblister): apb<1>
